GO term: arachidonate 8(R)-lipoxygenase activity
Species: Sus scrofa
Database: Gene Ontology annotations
Description: Catalysis of the reaction: arachidonate + O2 = (5Z,8R,9E,11Z,14Z)-8-hydroperoxyicosa-5,9,11,14-tetraenoate.
Identifier: GO:0047677
Parent terms: is a oxidoreductase activity, acting on single donors with incorporation of molecular oxygen, incorporation of two atoms of oxygen
Aspect: molecular function
Evidence codes: IEA electronic annotation

Genes annotated directly (1):
- ALOX12B (arachidonate 12-lipoxygenase, 12R type): enables, IEA
